# IMD-0354

Organism: Homo sapiens
Source: DSigDB
Evidence: PubChem bioassay activity

Targets (2):
- ATAD5 (ATPase family AAA domain containing 5): Potency 0.3538 uM; Potency 0.3969 uM; Potency 0.7058 uM
- POLK (DNA polymerase kappa): Potency 29.9349 uM
